holoprosencephaly 11
Mus musculus, Alliance of Genome Resources disease annotations

A holoprosencephaly that has material basis in heterozygous mutation in the CDON gene on chromosome 11q24.

Identifier: DOID:0110877
Synonyms: CDON-RELATED CONDITION; HPE11
Parent terms: is a autosomal dominant disease; is a holoprosencephaly
Evidence codes: IEA electronic annotation; TAS traceable author statement

Associated genes (1):
- Cdon (cell adhesion associated, oncogene regulated): implicated, TAS (Cdon<tm1Rsk>) PMID:12620190; TAS (Cdon<tm2Rsk>) PMID:12620190 | implicated via orthology, IEA based on CDON (Hsa)
